Organism: Dictyostelium discoideum
Source: Gene Ontology annotations
Aspect: cellular component
Evidence codes: IBA biological aspect of ancestor; IDA direct assay

Genes annotated directly (3):
- DDB_G0288073 (hypothetical protein): located in, IDA PMID:35159217
- DDB_G0268246 (hypothetical protein): part of, IBA
- DDB_G0276109 (hypothetical protein): part of, IBA

GO term: nuclear pore nuclear basket
A filamentous, cage-like assembly on the nuclear face of the nuclear pore complex (NPC). In S. cerevisiae, Mlp1p and Mlp2p are two major components of the NPC nuclear basket. In vertebrates, Tpr is a major component.
Identifier: GO:0044615
Parent terms: is a nuclear protein-containing complex; part of nuclear pore
